Organism: Danio rerio
Source: Gene Ontology annotations
Aspect: biological process
Evidence codes: IMP mutant phenotype

Genes annotated directly (1):
- smad2 (SMAD family member 2): acts upstream of or within, IMP PMID:18838125

GO term: positive regulation of oocyte development
Any process that increases the rate or extent of the process whose specific outcome is the progression of an oocyte over time, from initial commitment of the cell to its specific fate, to the fully functional differentiated cell.
Identifier: GO:0060282
Parent terms: is a positive regulation of cell development; is a regulation of oocyte development; is a positive regulation of reproductive process
Regulates: positively regulates oocyte development
